# Bach1 (BTB and CNC homology 1, basic leucine zipper transcription factor 1)

Organism: Mus musculus
Source: TFLink, small-scale evidence

Targets (5):
- Hbb-b2 (hemoglobin, beta adult minor chain): inferred by curator [TRRUST]; PMID 14660636, 15809329, 29087512
- Hbb-bh1 (hemoglobin Z, beta-like embryonic chain): inferred by curator [TRRUST]; PMID 14660636, 15809329, 29087512
- Hmox1 (heme oxygenase 1): chromatin immunoprecipitation assay, inferred by curator [GTRD, TRRUST]; PMID 17257585, 19282658, 19119918, 25463280, 12356737, 16487038 and 10 more
- Mmp1a (matrix metallopeptidase 1a (interstitial collagenase)): inferred by curator [TRRUST]; PMID 21873975, 29087512
- Trp53 (transformation related protein 53): inferred by curator [TRRUST]; PMID 29087512, 22348305
